# GO0032287 peripheral nervous system myelin maintenance

Organism: Homo sapiens
Source: miEAA, miRWalk GO mature

microRNAs (29):
- hsa-let-7b-5p
- hsa-miR-1-3p
- hsa-miR-124-3p
- hsa-miR-125b-5p
- hsa-miR-130b-3p
- hsa-miR-143-3p
- hsa-miR-148a-3p
- hsa-miR-149-3p
- hsa-miR-155-5p
- hsa-miR-185-5p
- hsa-miR-192-5p
- hsa-miR-193b-3p
- hsa-miR-197-3p
- hsa-miR-21-5p
- hsa-miR-26b-5p
- hsa-miR-302a-3p
- hsa-miR-302b-3p
- hsa-miR-302c-3p
- hsa-miR-302d-3p
- hsa-miR-335-5p
- hsa-miR-34a-5p
- hsa-miR-375-3p
- hsa-miR-377-3p
- hsa-miR-378a-3p
- hsa-miR-423-5p
- hsa-miR-451a
- hsa-miR-505-3p
- hsa-miR-7-5p
- hsa-miR-93-3p
